Gene list: MP:0002811 macrocytic anemia
Species: Mus musculus
Database: Enrichr library MGI Mammalian Phenotype 2017
Set type: genes associated with a phenotype

Genes (10):
Cdk5rap2 Eif2ak1 Kitl Pdgfb Polg Slc4a1 Smap1 Snai2 Tfr2 Tnfsf11
